Gene set: Anti-Neutrophil Cytoplasmic Antibody-Associated Vasculitis
Species: Homo sapiens
Database: Enrichr library DisGeNET
Set type: genes associated with a disease
Resource: https://www.disgenet.org

Genes (33):
C5 C5AR1 CD177 CTLA4 ERVK-10 ERVK-18 ERVK-19 ERVK-21 ERVK-24 ERVK-25 ERVK-7 ERVK-8 ERVK-9 FCGR2A GHSR HLA-DRB1 HMGB1 IL18 IL1A IL1B IL1RN LEP LEPR MPO PDCD1
PRTN3 PTPN22 SERPINA1 SERPINA3 TGFB1 TGFB2 TLR9 WG
